Organism: Homo sapiens
Source: TFLink, small- and large-scale evidence (part 5 of 5)

Targets, continued:
SPATA20, SPATA21, SPATA24, SPATA2L, SPATA3, SPATA31A6, SPATA31E1, SPATA32, SPATA33, SPATA4, SPATA46, SPATA6, SPATA6L, SPATA7, SPATC1, SPATC1L, SPATS2, SPATS2L, SPC24, SPC25, SPCS1, SPCS2, SPCS3, SPDEF, SPDL1,
SPDYC, SPECC1, SPECC1L, SPEF1, SPEF2, SPEG, SPEN, SPESP1, SPG11, SPG21, SPG7, SPHK1, SPHK2, SPI1, SPIB, SPIDR, SPIN1, SPIN2B, SPIN4, SPINDOC, SPINK2, SPINK4, SPINT1, SPINT2, SPIRE1,
SPIRE2, SPMAP2, SPMIP3, SPMIP4, SPMIP5, SPMIP8, SPN, SPNS1, SPNS2, SPNS3, SPO11, SPOCD1, SPOCK1, SPOCK2, SPOCK3, SPON2, SPOP, SPOPL, SPP1, SPP2, SPPL2A, SPPL2B, SPPL3, SPR, SPRED1,
SPRED2, SPRED3, SPRING, SPRN, SPRR2A, SPRR4, SPRTN, SPRY1, SPRY2, SPRY3, SPRY4, SPRYD3, SPRYD4, SPRYD7, SPSB1, SPSB2, SPSB3, SPSB4, SPTAN1, SPTB, SPTBN1, SPTBN2, SPTBN4, SPTBN5, SPTLC1,
SPTLC2, SPTLC3, SPTSSA, SPTSSB, SPTY2D1, SQLE, SQOR, SQSTM1, SRA1, SRBD1, SRC, SRCAP, SRCIN1, SRD5A1, SRD5A3, SREBF1, SREBF2, SREK1, SREK1IP1, SRF, SRFBP1, SRGAP1, SRGAP2B, SRGAP2C, SRGAP3,
SRGN, SRI, SRL, SRM, SRMS, SRP14, SRP19, SRP54, SRP68, SRP72, SRP9, SRPK1, SRPK2, SRPK3, SRPRA, SRR, SRRD, SRRM1, SRRM2, SRRM3, SRRM4, SRRM5, SRRT, SRSF1, SRSF10,
SRSF11, SRSF12, SRSF2, SRSF3, SRSF4, SRSF5, SRSF6, SRSF7, SRSF8, SRSF9, SRXN1, SS18, SS18L1, SS18L2, SSB, SSBP1, SSBP2, SSBP3, SSBP4, SSC4D, SSC5D, SSH1, SSH2, SSH3, SSNA1,
SSPN, SSPOP, SSR1, SSR3, SSR4, SSRP1, SSTR1, SSTR2, SSTR3, SSTR4, SSTR5, SSU72, SSUH2, SSX2IP, ST13, ST14, ST18, ST20, ST3GAL1, ST3GAL2, ST3GAL3, ST3GAL4, ST3GAL5, ST3GAL6, ST6GAL1,
ST6GAL2, ST6GALNAC2, ST6GALNAC3, ST6GALNAC4, ST6GALNAC5, ST6GALNAC6, ST7, ST7L, ST8SIA1, ST8SIA2, ST8SIA3, ST8SIA4, ST8SIA5, ST8SIA6, STAC, STAC2, STAC3, STAG1, STAG2, STAG3, STAM, STAM2, STAMBP, STAMBPL1, STAP1,
STAP2, STAR, STARD10, STARD3, STARD3NL, STARD4, STARD5, STARD6, STARD7, STARD8, STARD9, STAT1, STAT2, STAT3, STAT4, STAT5A, STAT5B, STAT6, STAU1, STAU2, STBD1, STC2, STEAP1, STEAP2, STEAP3,
STEAP4, STEEP1, STIL, STIM1, STIM2, STIMATE, STIMATE-MUSTN1, STIP1, STK10, STK11, STK11IP, STK17A, STK17B, STK24, STK25, STK26, STK3, STK32A, STK32B, STK32C, STK33, STK35, STK36, STK38, STK38L,
STK39, STK4, STK40, STKLD1, STMN1, STMN2, STMN3, STMN4, STMND1, STMP1, STN1, STOM, STOML1, STOML2, STON1, STON2, STOX1, STOX2, STPG1, STPG2, STRA6, STRA8, STRADA, STRADB, STRAP,
STRBP, STRIP1, STRIP2, STRN, STRN3, STRN4, STS, STT3A, STT3B, STUB1, STUM, STX10, STX11, STX16, STX16-NPEPL1, STX17, STX18, STX1A, STX1B, STX2, STX3, STX4, STX5, STX6, STX8,
STXBP1, STXBP2, STXBP3, STXBP4, STXBP5, STXBP5L, STXBP6, STYX, STYXL1, STYXL2, SUB1, SUCLA2, SUCLG1, SUCLG2, SUCNR1, SUCO, SUDS3, SUFU, SUGCT, SUGP1, SUGP2, SUGT1, SULF1, SULF2, SULT1A2,
SULT1B1, SULT1C2, SULT1C3, SULT1C4, SULT2A1, SULT2B1, SULT4A1, SULT6B1, SUMF1, SUMF2, SUMO2, SUMO3, SUN1, SUN2, SUN5, SUPT16H, SUPT20H, SUPT3H, SUPT4H1, SUPT5H, SUPT6H, SUPT7L, SUPV3L1, SURF1, SURF2,
SURF4, SURF6, SUSD1, SUSD2, SUSD3, SUSD4, SUSD5, SUSD6, SUV39H1, SUV39H2, SUZ12, SV2A, SV2B, SV2C, SVBP, SVIL, SVIP, SVOP, SVOPL, SWAP70, SWI5, SWT1, SYAP1, SYBU, SYCE1,
SYCE1L, SYCE2, SYCE3, SYCN, SYCP2, SYCP2L, SYDE1, SYDE2, SYF2, SYK, SYMPK, SYN1, SYN2, SYN3, SYNC, SYNCRIP, SYNDIG1, SYNDIG1L, SYNE1, SYNE2, SYNE3, SYNE4, SYNGAP1, SYNGR1, SYNGR2,
SYNGR3, SYNGR4, SYNJ1, SYNJ2, SYNM, SYNPO, SYNPO2L, SYNRG, SYP, SYPL1, SYPL2, SYS1, SYS1-DBNDD2, SYT1, SYT10, SYT11, SYT12, SYT13, SYT14, SYT15, SYT16, SYT17, SYT2, SYT3, SYT5,
SYT6, SYT7, SYT8, SYT9, SYTL1, SYTL2, SYTL3, SYTL4, SYVN1, SZRD1, SZT2, TAB1, TAB2, TAB3, TAC1, TAC3, TAC4, TACC1, TACC2, TACC3, TACO1, TACR1, TACR2, TACR3, TACSTD2,
TADA1, TADA2B, TADA3, TAF1, TAF10, TAF11, TAF12, TAF13, TAF15, TAF1A, TAF1B, TAF1C, TAF1D, TAF1L, TAF2, TAF3, TAF4, TAF4B, TAF5, TAF5L, TAF6, TAF6L, TAF7, TAF8, TAF9,
TAF9B, TAFA2, TAFA3, TAFA5, TAFAZZIN, TAGAP, TAGLN, TAGLN2, TAL1, TALDO1, TAMALIN, TAMM41, TANC1, TANC2, TANGO2, TANGO6, TANK, TAOK1, TAOK2, TAOK3, TAP1, TAP2, TAPBP, TAPBPL, TAPT1,
TARBP1, TARBP2, TARDBP, TARS1, TARS2, TAS1R1, TAS1R2, TAS1R3, TAS2R14, TAS2R16, TAS2R40, TASOR, TASOR2, TASP1, TAT, TATDN1, TATDN3, TAX1BP1, TAX1BP3, TBATA, TBC1D1, TBC1D10A, TBC1D10B, TBC1D10C, TBC1D12,
TBC1D13, TBC1D14, TBC1D15, TBC1D16, TBC1D17, TBC1D19, TBC1D2, TBC1D20, TBC1D21, TBC1D22A, TBC1D22B, TBC1D23, TBC1D24, TBC1D25, TBC1D2B, TBC1D30, TBC1D31, TBC1D32, TBC1D4, TBC1D5, TBC1D7, TBC1D8, TBC1D9, TBC1D9B, TBCA,
TBCB, TBCC, TBCCD1, TBCD, TBCE, TBCEL, TBCK, TBK1, TBKBP1, TBL1X, TBL1XR1, TBL2, TBL3, TBP, TBPL1, TBX1, TBX15, TBX18, TBX19, TBX2, TBX20, TBX21, TBX22, TBX3, TBX4,
TBX5, TBX6, TBXA2R, TBXAS1, TC2N, TCAF1, TCAP, TCEA1, TCEA2, TCEA3, TCEANC2, TCERG1, TCERG1L, TCF12, TCF15, TCF19, TCF20, TCF21, TCF23, TCF25, TCF3, TCF4, TCF7, TCF7L1, TCF7L2,
TCFL5, TCHP, TCIM, TCIRG1, TCL1A, TCL1B, TCN2, TCOF1, TCP1, TCP11, TCP11L1, TCP11L2, TCTA, TCTN1, TCTN3, TDG, TDH, TDP1, TDP2, TDRD10, TDRD12, TDRD15, TDRD5, TDRD6, TDRD7,
TDRD9, TDRKH, TDRP, TEAD1, TEAD2, TEAD3, TEAD4, TEC, TECPR1, TECPR2, TECR, TECRL, TECTA, TECTB, TEDC1, TEDC2, TEF, TEFM, TEKT1, TEKT2, TEKT4, TEKT5, TEKTIP1, TELO2, TEN1,
TENM1, TENM2, TENM3, TENM4, TENT2, TENT4A, TENT4B, TENT5A, TENT5B, TENT5C, TEP1, TEPSIN, TERB1, TERB2, TERF2, TERF2IP, TERT, TESC, TESK1, TESK2, TESMIN, TESPA1, TET1, TET2, TET3,
TEX10, TEX13C, TEX14, TEX15, TEX19, TEX2, TEX22, TEX26, TEX261, TEX264, TEX28, TEX29, TEX30, TEX35, TEX36, TEX38, TEX44, TEX46, TEX48, TEX54, TEX9, TFAM, TFAP2A, TFAP2B, TFAP2C,
TFAP2D, TFAP2E, TFAP4, TFB2M, TFCP2, TFCP2L1, TFDP1, TFDP2, TFDP3, TFE3, TFEB, TFG, TFIP11, TFPI2, TFPT, TFR2, TFRC, TG, TGDS, TGFA, TGFB1, TGFB1I1, TGFBI, TGFBR1, TGFBR2,
TGFBR3, TGFBRAP1, TGIF1, TGIF2, TGIF2-RAB5IF, TGIF2LX, TGM1, TGM2, TGM4, TGM6, TGOLN2, TGS1, TH, THADA, THAP1, THAP10, THAP11, THAP12, THAP2, THAP4, THAP5, THAP6, THAP7, THAP8, THAP9,
THBS1, THBS2, THBS3, THBS4, THEM4, THEM5, THEM6, THEMIS2, THG1L, THNSL1, THNSL2, THOC1, THOC2, THOC5, THOC6, THOC7, THOP1, THPO, THRA, THRAP3, THRB, THRSP, THSD4, THSD7A, THSD7B,
THSD8, THTPA, THUMPD1, THUMPD2, THUMPD3, THY1, THYN1, TIA1, TIAL1, TIAM1, TIAM2, TICAM1, TICAM2, TICRR, TIE1, TIFA, TIFAB, TIGAR, TIGD1, TIGD2, TIGD3, TIGD4, TIGD5, TIGD6, TIGD7,
TIMCC, TIMD4, TIMELESS, TIMM10, TIMM10B, TIMM13, TIMM17A, TIMM17B, TIMM21, TIMM22, TIMM23B, TIMM29, TIMM44, TIMM50, TIMM8A, TIMM8B, TIMM9, TIMMDC1, TIMP1, TIMP2, TIMP3, TINAGL1, TINCR, TINF2, TIPARP,
TIPE1, TIPE3, TIPIN, TIPRL, TIRAP, TJAP1, TJP1, TJP2, TJP3, TK1, TK2, TKFC, TKT, TKTL1, TLCD1, TLCD2, TLCD3A, TLCD3B, TLCD4, TLCD4-RWDD3, TLCD5, TLDC2, TLE1, TLE2, TLE3,
TLE4, TLE5, TLE6, TLK1, TLK2, TLL1, TLL2, TLN1, TLN2, TLNRD1, TLR5, TLR9, TLX2, TLX3, TM2D1, TM2D2, TM2D3, TM4SF19, TM6SF1, TM6SF2, TM7SF2, TM7SF3, TM9SF1, TM9SF2, TM9SF3,
TM9SF4, TMA16, TMA7, TMBIM1, TMBIM4, TMBIM6, TMC1, TMC3, TMC4, TMC6, TMC7, TMC8, TMCC1, TMCC2, TMCC3, TMCO1, TMCO4, TMCO6, TMED1, TMED10, TMED2, TMED3, TMED4, TMED5, TMED7,
TMED9, TMEFF1, TMEFF2, TMEM100, TMEM101, TMEM102, TMEM105, TMEM106A, TMEM106B, TMEM107, TMEM108, TMEM109, TMEM11, TMEM114, TMEM116, TMEM117, TMEM119, TMEM120A, TMEM120B, TMEM121, TMEM121B, TMEM123, TMEM125, TMEM126A, TMEM126B,
TMEM127, TMEM128, TMEM129, TMEM130, TMEM131, TMEM131L, TMEM132A, TMEM132B, TMEM132C, TMEM132D, TMEM132E, TMEM134, TMEM135, TMEM138, TMEM139, TMEM141, TMEM143, TMEM144, TMEM145, TMEM147, TMEM14B, TMEM14C, TMEM150A, TMEM150B, TMEM150C,
TMEM151A, TMEM151B, TMEM154, TMEM158, TMEM161A, TMEM161B, TMEM163, TMEM164, TMEM165, TMEM167A, TMEM167B, TMEM168, TMEM169, TMEM17, TMEM170A, TMEM170B, TMEM171, TMEM174, TMEM175, TMEM176A, TMEM176B, TMEM177, TMEM178A, TMEM178B, TMEM179B,
TMEM18, TMEM181, TMEM182, TMEM183A, TMEM184A, TMEM184B, TMEM184C, TMEM185A, TMEM185B, TMEM186, TMEM187, TMEM190, TMEM191B, TMEM191C, TMEM192, TMEM198, TMEM200A, TMEM200B, TMEM200C, TMEM201, TMEM203, TMEM204, TMEM205, TMEM208, TMEM209,
TMEM210, TMEM213, TMEM214, TMEM215, TMEM216, TMEM217, TMEM218, TMEM219, TMEM220, TMEM221, TMEM222, TMEM223, TMEM225B, TMEM229A, TMEM229B, TMEM230, TMEM231, TMEM232, TMEM234, TMEM235, TMEM237, TMEM238, TMEM238L, TMEM240, TMEM242,
TMEM243, TMEM245, TMEM247, TMEM248, TMEM25, TMEM250, TMEM253, TMEM254, TMEM255A, TMEM255B, TMEM256, TMEM256-PLSCR3, TMEM259, TMEM26, TMEM260, TMEM263, TMEM265, TMEM266, TMEM267, TMEM268, TMEM270, TMEM271, TMEM272, TMEM273, TMEM278,
TMEM33, TMEM35B, TMEM37, TMEM38A, TMEM38B, TMEM39A, TMEM39B, TMEM40, TMEM41A, TMEM41B, TMEM42, TMEM43, TMEM44, TMEM45B, TMEM47, TMEM50A, TMEM50B, TMEM51, TMEM52, TMEM53, TMEM54, TMEM59, TMEM59L, TMEM60, TMEM61,
TMEM62, TMEM63A, TMEM63B, TMEM63C, TMEM64, TMEM65, TMEM68, TMEM69, TMEM70, TMEM74, TMEM74B, TMEM79, TMEM80, TMEM82, TMEM86A, TMEM87A, TMEM87B, TMEM88, TMEM8B, TMEM9, TMEM91, TMEM92, TMEM94, TMEM97, TMEM98,
TMEM9B, TMF1, TMIE, TMIGD2, TMIGD3, TMOD1, TMOD2, TMOD3, TMPO, TMPPE, TMPRSS11D, TMPRSS13, TMPRSS2, TMPRSS3, TMPRSS4, TMPRSS5, TMPRSS6, TMPRSS9, TMSB10, TMSB4X, TMT1A, TMT1B, TMTC1, TMTC2, TMTC3,
TMTC4, TMUB1, TMUB2, TMX1, TMX2, TMX3, TMX4, TNC, TNF, TNFAIP1, TNFAIP2, TNFAIP3, TNFAIP6, TNFAIP8, TNFRSF10A, TNFRSF10B, TNFRSF10D, TNFRSF11A, TNFRSF11B, TNFRSF12A, TNFRSF13B, TNFRSF13C, TNFRSF14, TNFRSF18, TNFRSF19,
TNFRSF1A, TNFRSF1B, TNFRSF21, TNFRSF25, TNFRSF4, TNFRSF6B, TNFRSF8, TNFSF10, TNFSF11, TNFSF12, TNFSF13, TNFSF13B, TNFSF14, TNFSF15, TNFSF18, TNFSF9, TNIK, TNIP1, TNIP2, TNIP3, TNK1, TNK2, TNKS, TNN, TNNC1,
TNNC2, TNNI1, TNNI2, TNNI3, TNNI3K, TNNT1, TNNT2, TNNT3, TNP1, TNP2, TNPO1, TNPO2, TNPO3, TNR, TNRC18, TNRC6A, TNRC6B, TNRC6C, TNS1, TNS2, TNS3, TNS4, TNXB, TOB1, TOB2,
TOE1, TOGARAM1, TOGARAM2, TOLLIP, TOM1, TOM1L1, TOM1L2, TOMM20, TOMM20L, TOMM22, TOMM34, TOMM40, TOMM40L, TOMM5, TOMM6, TOMM70, TONSL, TOP1, TOP1MT, TOP2A, TOP2B, TOP3A, TOP3B, TOP6BL, TOPAZ1,
TOPBP1, TOPORS, TOR1A, TOR1AIP1, TOR1B, TOR2A, TOR3A, TOR4A, TOX, TOX2, TOX3, TOX4, TP53, TP53AIP1, TP53BP1, TP53BP2, TP53I11, TP53I13, TP53I3, TP53INP1, TP53INP2, TP53RK, TP53TG3, TP53TG5, TP73,
TPBG, TPBGL, TPCN1, TPCN2, TPD52, TPD52L1, TPD52L2, TPD52L3, TPGS1, TPGS2, TPI1, TPK1, TPM2, TPM3, TPM4, TPMT, TPO, TPP1, TPP2, TPPP, TPPP2, TPPP3, TPR, TPRA1, TPRG1,
TPRG1L, TPRKB, TPRN, TPSD1, TPST1, TPST2, TPT1, TPX2, TRA2A, TRA2B, TRABD, TRABD2A, TRABD2B, TRADD, TRAF1, TRAF2, TRAF3, TRAF3IP2, TRAF3IP3, TRAF4, TRAF5, TRAF6, TRAF7, TRAFD1, TRAIP,
TRAJ20, TRAJ21, TRAJ22, TRAJ23, TRAJ45, TRAJ46, TRAJ47, TRAJ56, TRAJ57, TRAJ6, TRAJ7, TRAK1, TRAK2, TRAM1, TRAM2, TRANK1, TRAP1, TRAPPC1, TRAPPC10, TRAPPC11, TRAPPC12, TRAPPC13, TRAPPC14, TRAPPC2, TRAPPC2B,
TRAPPC2L, TRAPPC3, TRAPPC4, TRAPPC5, TRAPPC6A, TRAPPC6B, TRAPPC8, TRAPPC9, TRARG1, TRAV1-2, TRAV36DV7, TRBV11-1, TRBV27, TRBV30, TRBV7-6, TRDMT1, TRDN, TREH, TREM1, TREML1, TREML2, TREML4, TRERF1, TREX1, TREX2,
TRH, TRHDE, TRHR, TRIAP1, TRIB1, TRIB2, TRIB3, TRIL, TRIM11, TRIM13, TRIM14, TRIM15, TRIM16L, TRIM2, TRIM21, TRIM24, TRIM25, TRIM26, TRIM27, TRIM28, TRIM29, TRIM3, TRIM33, TRIM35, TRIM36,
TRIM37, TRIM38, TRIM39, TRIM4, TRIM41, TRIM42, TRIM44, TRIM45, TRIM46, TRIM47, TRIM52, TRIM54, TRIM55, TRIM56, TRIM58, TRIM6, TRIM6-TRIM34, TRIM61, TRIM62, TRIM63, TRIM64C, TRIM65, TRIM66, TRIM67, TRIM69,
TRIM7, TRIM71, TRIM72, TRIM8, TRIM9, TRIML1, TRIML2, TRIO, TRIOBP, TRIP10, TRIP12, TRIP13, TRIP4, TRIP6, TRIQK, TRIR, TRIT1, TRMT1, TRMT10A, TRMT10B, TRMT10C, TRMT11, TRMT112, TRMT13, TRMT1L,
TRMT2A, TRMT2B, TRMT44, TRMT6, TRMT61A, TRMT61B, TRMU, TRNAU1AP, TRNP1, TRNT1, TROAP, TRPC1, TRPC3, TRPC4, TRPC4AP, TRPC6, TRPC7, TRPM1, TRPM2, TRPM3, TRPM4, TRPM5, TRPM6, TRPM7, TRPM8,
TRPS1, TRPT1, TRPV1, TRPV2, TRPV3, TRPV4, TRPV5, TRPV6, TRRAP, TRUB1, TRUB2, TSACC, TSC1, TSC2, TSC22D1, TSC22D2, TSC22D3, TSC22D4, TSEN15, TSEN2, TSEN34, TSEN54, TSFM, TSG101, TSGA10,
TSGA10IP, TSGA13, TSHR, TSHZ1, TSHZ2, TSHZ3, TSKS, TSKU, TSLIG1, TSLIG2, TSLIG3A, TSLIG3B, TSLIG3C, TSLP, TSN, TSNARE1, TSNAX, TSNAX-DISC1, TSNAXIP1, TSPAN1, TSPAN10, TSPAN11, TSPAN12, TSPAN13, TSPAN14,
TSPAN15, TSPAN17, TSPAN18, TSPAN2, TSPAN31, TSPAN32, TSPAN33, TSPAN4, TSPAN5, TSPAN7, TSPAN8, TSPAN9, TSPEAR, TSPO2, TSPOAP1, TSPYL1, TSPYL2, TSPYL4, TSPYL5, TSPYL6, TSR1, TSR2, TSR3, TSSC4, TSSK3,
TSSK6, TST, TSTD1, TSTD2, TSTD3P, TTBK1, TTBK2, TTC1, TTC12, TTC13, TTC14, TTC16, TTC17, TTC19, TTC21A, TTC21B, TTC22, TTC23, TTC24, TTC28, TTC29, TTC3, TTC31, TTC32, TTC33,
TTC34, TTC36, TTC38, TTC39A, TTC39B, TTC39C, TTC4, TTC5, TTC6, TTC7A, TTC7B, TTC8, TTC9, TTC9B, TTC9C, TTF1, TTF2, TTI1, TTI2, TTK, TTL, TTLL1, TTLL10, TTLL11, TTLL12,
TTLL13, TTLL3, TTLL4, TTLL5, TTLL6, TTLL7, TTLL8, TTLL9, TTN, TTPAL, TTR, TTYH1, TTYH2, TTYH3, TUB, TUBA1A, TUBA1B, TUBA1C, TUBA3C, TUBA4A, TUBA4B, TUBA8, TUBAL3, TUBB, TUBB2A,
TUBB2B, TUBB3, TUBB4A, TUBB4B, TUBB6, TUBD1, TUBG1, TUBGCP2, TUBGCP3, TUBGCP4, TUBGCP5, TUBGCP6, TUFM, TUFT1, TULP1, TULP2, TULP3, TULP4, TUSC2, TUSC3, TUT1, TUT4, TUT7, TVP23A, TVP23B,
TVP23C, TWF1, TWF2, TWIST1, TWIST2, TWNK, TWSG1, TXK, TXLNA, TXLNG, TXN, TXN2, TXNDC11, TXNDC12, TXNDC15, TXNDC16, TXNDC17, TXNDC2, TXNDC5, TXNDC9, TXNIP, TXNL1, TXNL4A, TXNL4B, TXNRD1,
TXNRD2, TYK2, TYMP, TYMS, TYR, TYRO3, TYROBP, TYSND1, TYW2, TYW3, TYW5, TZMP1, U2AF1, U2AF1L4, U2AF2, U2SURP, UACA, UAP1, UAP1L1, UBA1, UBA2, UBA3, UBA52, UBA6, UBA7,
UBAC1, UBAC2, UBALD1, UBALD2, UBAP1, UBAP2, UBAP2L, UBASH3A, UBASH3B, UBB, UBC, UBE2A, UBE2B, UBE2C, UBE2D1, UBE2D2, UBE2D3, UBE2E1, UBE2E2, UBE2E3, UBE2F, UBE2F-SCLY, UBE2G1, UBE2G2, UBE2H,
UBE2I, UBE2J1, UBE2J2, UBE2K, UBE2L3, UBE2L5, UBE2L6, UBE2M, UBE2N, UBE2O, UBE2Q1, UBE2Q2, UBE2QL1, UBE2R2, UBE2S, UBE2T, UBE2V1, UBE2V2, UBE2W, UBE2Z, UBE3A, UBE3B, UBE3C, UBE3D, UBE4A,
UBE4B, UBFD1, UBIAD1, UBL3, UBL4A, UBL4B, UBL5, UBL7, UBLCP1, UBN1, UBN2, UBOX5, UBP1, UBQLN1, UBQLN2, UBQLN4, UBR1, UBR2, UBR3, UBR4, UBR5, UBR7, UBTD1, UBTD2, UBTF,
UBXN1, UBXN10, UBXN11, UBXN2A, UBXN2B, UBXN4, UBXN6, UBXN7, UBXN8, UCHL1, UCHL3, UCHL5, UCK1, UCK2, UCKL1, UCMA, UCN2, UCN3, UCP2, UEVLD, UFC1, UFD1, UFL1, UFM1, UFSP1,
UFSP2, UGCG, UGDH, UGGT1, UGGT2, UGP2, UGT1A10, UGT1A3, UGT1A4, UGT2B4, UGT2B7, UGT3A1, UGT8, UHMK1, UHRF1, UHRF2, UIMC1, ULBP1, ULBP2, ULBP3, ULK1, ULK2, ULK3, ULK4, UMAD1,
UMODL1, UNC119, UNC119B, UNC13A, UNC13B, UNC13D, UNC45A, UNC45B, UNC50, UNC5A, UNC5B, UNC5C, UNC5CL, UNC5D, UNC79, UNC80, UNC93B1, UNCX, UNG, UNK, UNKL, UPB1, UPF1, UPF2, UPF3A,
UPF3B, UPK1B, UPK2, UPK3A, UPK3B, UPK3BL1, UPK3BL2, UPP1, UPP2, UPRT, UQCC1, UQCC3, UQCC4, UQCC5, UQCC6, UQCR10, UQCR11, UQCRB, UQCRC1, UQCRC2, UQCRFS1, UQCRH, UQCRQ, URAD, URB1,
URB2, URGCP, URGCP-MRPS24, URI1, URM1, UROC1, UROD, UROS, USB1, USE1, USF1, USF2, USF3, USH1C, USH1G, USHBP1, USO1, USP1, USP10, USP11, USP12, USP13, USP14, USP15, USP16,
USP19, USP2, USP20, USP21, USP22, USP24, USP25, USP27X, USP28, USP29, USP3, USP30, USP31, USP32, USP33, USP34, USP35, USP36, USP37, USP38, USP39, USP4, USP40, USP41P, USP42,
USP43, USP44, USP45, USP46, USP47, USP48, USP49, USP5, USP51, USP53, USP54, USP6, USP6NL, USP7, USP8, USP9X, USPL1, UST, UTF1, UTP11, UTP14A, UTP15, UTP18, UTP23, UTP25,
UTP3, UTP4, UTP6, UTRN, UTS2B, UTS2R, UVRAG, UVSSA, UXS1, UXT, VAC14, VAMP1, VAMP2, VAMP3, VAMP4, VAMP7, VAMP8, VANGL1, VANGL2, VAPA, VAPB, VARS1, VARS2, VASH1, VASH2,
VASN, VASP, VAT1, VAT1L, VAV1, VAV2, VAV3, VAX1, VAX2, VCAM1, VCAN, VCF1, VCF2, VCL, VCP, VCPIP1, VCPKMT, VCX, VDAC1, VDAC2, VDAC3, VDR, VEGFA, VEGFB, VEGFC,
VENTX, VEPH1, VEZF1, VEZT, VGF, VGLL3, VGLL4, VIL1, VILL, VIM, VIPAS39, VIPR1, VIPR2, VIRMA, VKORC1, VKORC1L1, VMA12, VMA21, VMA22, VMAC, VMP1, VN1R4, VNN1, VNN3P, VOPP1,
VPREB1, VPS11, VPS13A, VPS13B, VPS13C, VPS13D, VPS16, VPS18, VPS25, VPS26A, VPS26B, VPS26C, VPS28, VPS29, VPS33A, VPS33B, VPS35, VPS35L, VPS36, VPS37A, VPS37B, VPS37C, VPS37D, VPS41, VPS45,
VPS4A, VPS4B, VPS50, VPS51, VPS52, VPS53, VPS54, VPS72, VPS8, VPS9D1, VRK1, VRK2, VRK3, VRTN, VSIG10, VSIG10L, VSIG8, VSIR, VSNL1, VSTM2A, VSTM2B, VSTM2L, VSTM4, VSTM5, VSX2,
VTA1, VTCN1, VTI1A, VTI1B, VTN, VWA1, VWA3A, VWA3B, VWA5A, VWA5B1, VWA5B2, VWA7, VWA8, VWC2, VWCE, VWDE, VWF, WAC, WAPL, WARS1, WAS, WASF1, WASF2, WASF3, WASHC2A,
WASHC2C, WASHC4, WASHC5, WASL, WBP1, WBP1L, WBP2, WBP4, WDCP, WDFY1, WDFY2, WDFY3, WDFY4, WDHD1, WDPCP, WDR1, WDR11, WDR12, WDR13, WDR18, WDR19, WDR20, WDR24, WDR25, WDR26,
WDR27, WDR3, WDR31, WDR33, WDR35, WDR36, WDR37, WDR38, WDR4, WDR41, WDR43, WDR44, WDR45, WDR45B, WDR46, WDR47, WDR48, WDR5, WDR53, WDR54, WDR55, WDR59, WDR5B, WDR6, WDR62,
WDR64, WDR7, WDR70, WDR72, WDR73, WDR74, WDR75, WDR76, WDR77, WDR81, WDR82, WDR83, WDR83OS, WDR86, WDR87, WDR88, WDR89, WDR90, WDR91, WDR93, WDR97, WDSUB1, WDTC1, WEE1, WEE2,
WFDC1, WFDC13, WFDC2, WFDC3, WFDC5, WFDC9, WFIKKN1, WFIKKN2, WFS1, WHAMM, WHR1, WHRN, WIF1, WIPF1, WIPF2, WIPF3, WIPI1, WIPI2, WIZ, WLS, WNK1, WNK2, WNK4, WNT1, WNT10A,
WNT10B, WNT11, WNT16, WNT2, WNT2B, WNT3, WNT3A, WNT4, WNT5B, WNT6, WNT7A, WNT7B, WNT8B, WNT9A, WNT9B, WRAP53, WRAP73, WRN, WRNIP1, WSB1, WSB2, WSCD1, WSCD2, WT1, WTAP,
WTIP, WWC1, WWC2, WWC3, WWOX, WWP1, WWP2, WWTR1, XAB2, XAF1, XBP1, XCR1, XDH, XIAP, XIRP1, XIRP2, XK, XKR3, XKR4, XKR6, XKR7, XKR8, XKR9, XKRX, XPC,
XPNPEP1, XPNPEP3, XPO1, XPO4, XPO5, XPO6, XPO7, XPOT, XPR1, XRCC1, XRCC2, XRCC3, XRCC4, XRCC5, XRCC6, XRN1, XRN2, XRRA1, XTBD1, XXYLT1, XYLB, XYLT1, XYLT2, YAE1, YAF2,
YAP1, YARS1, YARS2, YBEY, YBX1, YBX2, YBX3, YDJC, YEATS2, YEATS4, YES1, YIF1A, YIF1B, YIPF1, YIPF2, YIPF3, YIPF4, YIPF5, YIPF6, YIPF7, YJEFN3, YJU2, YJU2B, YKT6, YLPM1,
YME1L1, YOD1, YPEL1, YPEL2, YPEL3, YPEL4, YPEL5, YRDC, YTHDC1, YTHDC2, YTHDF1, YTHDF2, YTHDF3, YWHAB, YWHAE, YWHAG, YWHAH, YWHAQ, YWHAZ, YY1, YY1AP1, ZAN, ZAP70, ZAR1, ZAR1L,
ZBBX, ZBED1, ZBED11, ZBED4, ZBED5, ZBED6, ZBED8L, ZBP1, ZBTB1, ZBTB10, ZBTB11, ZBTB12, ZBTB14, ZBTB16, ZBTB17, ZBTB18, ZBTB2, ZBTB20, ZBTB21, ZBTB22, ZBTB24, ZBTB25, ZBTB26, ZBTB3, ZBTB32,
ZBTB33, ZBTB34, ZBTB35, ZBTB37, ZBTB39, ZBTB4, ZBTB40, ZBTB41, ZBTB42, ZBTB43, ZBTB44, ZBTB45, ZBTB46, ZBTB47, ZBTB49, ZBTB5, ZBTB6, ZBTB7A, ZBTB7B, ZBTB7C, ZBTB8A, ZBTB9, ZC2HC1A, ZC2HC1B, ZC2HC1C,
ZC3H10, ZC3H11A, ZC3H11D, ZC3H12A, ZC3H12C, ZC3H12D, ZC3H13, ZC3H14, ZC3H15, ZC3H18, ZC3H3, ZC3H4, ZC3H6, ZC3H7A, ZC3H7B, ZC3HAV1, ZC3HAV1L, ZC3HC1, ZC4H2, ZCCHC10, ZCCHC12, ZCCHC14, ZCCHC17, ZCCHC18, ZCCHC2,
ZCCHC24, ZCCHC4, ZCCHC7, ZCCHC8, ZCCHC9, ZCWPW1, ZCWPW2, ZDBF2, ZDHHC1, ZDHHC11, ZDHHC11B, ZDHHC12, ZDHHC14, ZDHHC16, ZDHHC17, ZDHHC18, ZDHHC19, ZDHHC2, ZDHHC20, ZDHHC21, ZDHHC23, ZDHHC24, ZDHHC3, ZDHHC4, ZDHHC5,
ZDHHC6, ZDHHC7, ZDHHC8, ZDHHC9, ZEB1, ZEB2, ZER1, ZFAND2A, ZFAND2B, ZFAND3, ZFAND4, ZFAND5, ZFAND6, ZFAT, ZFC3H1, ZFHX2, ZFHX3, ZFHX4, ZFP1, ZFP14, ZFP2, ZFP3, ZFP30, ZFP36, ZFP36L1,
ZFP36L2, ZFP37, ZFP41, ZFP42, ZFP57, ZFP62, ZFP64, ZFP69, ZFP69B, ZFP82, ZFP90, ZFP91, ZFP91-CNTF, ZFP92, ZFPL1, ZFPM1, ZFPM2, ZFR, ZFR2, ZFTA, ZFTRAF1, ZFYVE1, ZFYVE16, ZFYVE19, ZFYVE21,
ZFYVE26, ZFYVE27, ZFYVE28, ZFYVE9, ZG16B, ZGLP1, ZGPAT, ZGRF1, ZHX1, ZHX1-C8orf76, ZHX2, ZHX3, ZIC1, ZIC2, ZIC3, ZIC4, ZIC5, ZIK1, ZKSCAN1, ZKSCAN2, ZKSCAN3, ZKSCAN4, ZKSCAN5, ZKSCAN7, ZKSCAN8,
ZMAT1, ZMAT2, ZMAT3, ZMAT4, ZMAT5, ZMIZ1, ZMIZ2, ZMPSTE24, ZMYM1, ZMYM2, ZMYM3, ZMYM4, ZMYM5, ZMYM6, ZMYND10, ZMYND11, ZMYND12, ZMYND15, ZMYND19, ZMYND8, ZNF10, ZNF101, ZNF106, ZNF107, ZNF112,
ZNF114, ZNF12, ZNF121, ZNF133, ZNF134, ZNF135, ZNF136, ZNF138, ZNF14, ZNF140, ZNF141, ZNF142, ZNF143, ZNF146, ZNF148, ZNF155, ZNF16, ZNF160, ZNF165, ZNF169, ZNF17, ZNF174, ZNF175, ZNF177, ZNF18,
ZNF180, ZNF181, ZNF182, ZNF184, ZNF185, ZNF189, ZNF19, ZNF195, ZNF197, ZNF2, ZNF20, ZNF200, ZNF202, ZNF205, ZNF207, ZNF208, ZNF211, ZNF212, ZNF213, ZNF214, ZNF215, ZNF217, ZNF219, ZNF22, ZNF221,
ZNF223, ZNF224, ZNF225, ZNF226, ZNF227, ZNF23, ZNF232, ZNF234, ZNF235, ZNF236, ZNF239, ZNF24, ZNF248, ZNF25, ZNF250, ZNF251, ZNF254, ZNF256, ZNF26, ZNF260, ZNF263, ZNF264, ZNF266, ZNF267, ZNF268,
ZNF273, ZNF274, ZNF275, ZNF276, ZNF277, ZNF28, ZNF280A, ZNF280B, ZNF280C, ZNF280D, ZNF281, ZNF282, ZNF283, ZNF284, ZNF286A, ZNF286B, ZNF287, ZNF292, ZNF3, ZNF30, ZNF300, ZNF302, ZNF304, ZNF311, ZNF316,
ZNF317, ZNF318, ZNF319, ZNF320, ZNF321P, ZNF322, ZNF324, ZNF324B, ZNF326, ZNF329, ZNF331, ZNF333, ZNF334, ZNF335, ZNF337, ZNF33A, ZNF33B, ZNF34, ZNF341, ZNF343, ZNF345, ZNF346, ZNF347, ZNF35, ZNF350,
ZNF354A, ZNF354B, ZNF354C, ZNF358, ZNF362, ZNF365, ZNF366, ZNF367, ZNF37A, ZNF383, ZNF384, ZNF385A, ZNF385B, ZNF385C, ZNF391, ZNF394, ZNF395, ZNF397, ZNF398, ZNF407, ZNF408, ZNF41, ZNF410, ZNF414, ZNF416,
ZNF417, ZNF418, ZNF419, ZNF420, ZNF423, ZNF425, ZNF428, ZNF429, ZNF43, ZNF430, ZNF432, ZNF433, ZNF436, ZNF438, ZNF439, ZNF44, ZNF441, ZNF443, ZNF444, ZNF445, ZNF446, ZNF449, ZNF45, ZNF451, ZNF460,
ZNF461, ZNF462, ZNF467, ZNF468, ZNF469, ZNF470, ZNF473, ZNF474, ZNF48, ZNF480, ZNF484, ZNF487, ZNF488, ZNF490, ZNF492, ZNF496, ZNF497, ZNF500, ZNF501, ZNF502, ZNF503, ZNF506, ZNF507, ZNF510, ZNF511,
ZNF511-PRAP1, ZNF512, ZNF512B, ZNF513, ZNF514, ZNF516, ZNF517, ZNF518A, ZNF518B, ZNF519, ZNF521, ZNF524, ZNF526, ZNF528, ZNF529, ZNF530, ZNF532, ZNF536, ZNF540, ZNF541, ZNF543, ZNF544, ZNF546, ZNF547, ZNF548,
ZNF549, ZNF554, ZNF555, ZNF557, ZNF558, ZNF559, ZNF561, ZNF562, ZNF565, ZNF566, ZNF567, ZNF569, ZNF57, ZNF570, ZNF571, ZNF572, ZNF574, ZNF575, ZNF576, ZNF577, ZNF579, ZNF580, ZNF581, ZNF582, ZNF583,
ZNF584, ZNF585A, ZNF585B, ZNF586, ZNF587, ZNF589, ZNF592, ZNF593, ZNF594, ZNF595, ZNF596, ZNF597, ZNF598, ZNF599, ZNF605, ZNF606, ZNF607, ZNF608, ZNF609, ZNF610, ZNF611, ZNF613, ZNF614, ZNF615, ZNF616,
ZNF618, ZNF619, ZNF620, ZNF621, ZNF622, ZNF623, ZNF624, ZNF627, ZNF628, ZNF629, ZNF630, ZNF638, ZNF639, ZNF641, ZNF644, ZNF646, ZNF648, ZNF649, ZNF652, ZNF653, ZNF654, ZNF655, ZNF658, ZNF66, ZNF664,
ZNF665, ZNF667, ZNF668, ZNF669, ZNF670-ZNF695, ZNF671, ZNF672, ZNF674, ZNF675, ZNF678, ZNF679, ZNF682, ZNF683, ZNF684, ZNF687, ZNF688, ZNF689, ZNF691, ZNF692, ZNF695, ZNF696, ZNF697, ZNF699, ZNF7, ZNF70,
ZNF700, ZNF701, ZNF703, ZNF704, ZNF706, ZNF707, ZNF71, ZNF710, ZNF711, ZNF713, ZNF716, ZNF717, ZNF718, ZNF721, ZNF736, ZNF74, ZNF740, ZNF746, ZNF747, ZNF749, ZNF750, ZNF75A, ZNF75D, ZNF76, ZNF761,
ZNF764, ZNF765, ZNF766, ZNF768, ZNF77, ZNF770, ZNF771, ZNF773, ZNF774, ZNF775, ZNF777, ZNF778, ZNF780A, ZNF781, ZNF782, ZNF783, ZNF784, ZNF785, ZNF786, ZNF787, ZNF788P, ZNF789, ZNF79, ZNF790, ZNF791,
ZNF792, ZNF793, ZNF799, ZNF8, ZNF800, ZNF804A, ZNF804B, ZNF805, ZNF808, ZNF81, ZNF813, ZNF816, ZNF821, ZNF823, ZNF827, ZNF83, ZNF830, ZNF831, ZNF835, ZNF836, ZNF837, ZNF839, ZNF84, ZNF841, ZNF843,
ZNF846, ZNF85, ZNF850, ZNF852, ZNF853, ZNF860, ZNF862, ZNF865, ZNF875, ZNF879, ZNF888, ZNF891, ZNF91, ZNF92, ZNF99, ZNFX1, ZNG1C, ZNG1E, ZNHIT1, ZNHIT2, ZNHIT3, ZNHIT6, ZNRD2, ZNRF1, ZNRF2,
ZNRF3, ZNRF4, ZP1, ZP3, ZP4, ZPBP, ZPBP2, ZPR1, ZRANB1, ZRANB2, ZRANB3, ZSCAN1, ZSCAN10, ZSCAN12, ZSCAN16, ZSCAN18, ZSCAN2, ZSCAN20, ZSCAN21, ZSCAN22, ZSCAN23, ZSCAN25, ZSCAN26, ZSCAN29, ZSCAN30,
ZSCAN31, ZSCAN32, ZSCAN5A, ZSCAN9, ZSWIM2, ZSWIM3, ZSWIM4, ZSWIM5, ZSWIM6, ZSWIM7, ZSWIM8, ZSWIM9, ZUP1, ZW10, ZWILCH, ZXDA, ZXDC, ZYG11A, ZYG11B, ZYX, ZZEF1, ZZZ3

Transcription factor: EGR1 (early growth response 1)
